# decreased glutathione gamma-glutamylcysteinyltransferase activity

Organism: Schizosaccharomyces pombe
Source: PomBase single-locus phenotype annotations

A molecular function phenotype in which the observed rate of glutathione gamma-glutamylcysteinyltransferase activity is decreased.

Genes whose perturbation gives this phenotype (1):
- pcs2 (phytochelatin synthetase): pcs2-C91A (amino_acid_mutation, Not assayed or wild type, Enzyme assay data) PMID:12905027; pcs2-C125A,C126A (amino_acid_mutation, Not assayed or wild type, Enzyme assay data) PMID:12905027; pcs2-C144A (amino_acid_mutation, Not assayed or wild type, Enzyme assay data) PMID:12905027

Identifier: FYPO:0000755
Synonyms: reduced glutathione gamma-glutamylcysteinyltransferase activity
Parent terms: is a decreased catalytic activity; is a abnormal glutathione gamma-glutamylcysteinyltransferase activity
